Organism: Canis lupus familiaris
Source: Gene Ontology annotations
Aspect: biological process
Evidence codes: IBA biological aspect of ancestor; IEA electronic annotation

Genes annotated directly (2):
- NECTIN2 (nectin cell adhesion molecule 2): involved in, IEA
- CADM1 (cell adhesion molecule 1): involved in, IBA; IEA

GO term: susceptibility to natural killer cell mediated cytotoxicity
The process of causing a cell to become susceptible to natural killer cell mediated cytotoxicity.
Identifier: GO:0042271
Synonyms: susceptibility to natural killer cell mediated cell death; susceptibility to natural killer cell mediated cell killing; susceptibility to NK cell mediated cell death; susceptibility to NK cell mediated cell killing; susceptibility to NK cell mediated cytolysis; susceptibility to NK cell mediated cytotoxicity
Parent terms: is a positive regulation of natural killer cell mediated cytotoxicity
